SFI1 (Saccharomyces cerevisiae): relations recorded in curated interaction databases

SFI1 interacts with CCR4 (BioGRID) [PMID 29158339]; CCT3 (IntAct) [PMID 19536198]; CCT4 (IntAct) [PMID 19536198]; CCT8 (IntAct) [PMID 19536198]; SPC24 (IntAct) [PMID 21179020]; SSA1 (IntAct) [PMID 19536198]; SSA2 (IntAct) [PMID 19536198]; TAF9 (IntAct) [PMID 21734642].